acneiform dermatitis
Homo sapiens, Harmonizome dataset DISEASES Text-mining Gene-Disease Association Evidence Scores

Set type: disease
Association: gene-disease associations from automated text-mining of biomedical literature
Measurement: association by text-mining

Genes (15):
- UBR5 (ubiquitin protein ligase E3 component n-recognin 5)
- NRAS (NRAS proto-oncogene, GTPase)
- KRAS (KRas proto-oncogene, GTPase)
- HRAS (HRas proto-oncogene, GTPase)
- EGFR (epidermal growth factor receptor)
- ZHX2 (zinc fingers and homeoboxes 2)
- CDAN1 (codanin 1)
- ERBB4 (erb-b2 receptor tyrosine kinase 4)
- IFNG (interferon gamma)
- EIF2AK3 (eukaryotic translation initiation factor 2 alpha kinase 3)
- MTOR (mechanistic target of rapamycin kinase)
- PIK3CA (phosphatidylinositol-4,5-bisphosphate 3-kinase catalytic subunit alpha)
- TLR9 (toll like receptor 9)
- CYP1A1 (cytochrome P450 family 1 subfamily A member 1)
- ERBB2 (erb-b2 receptor tyrosine kinase 2)
